Organism: Mus musculus (genes given as human orthologs)
Source: Harmonizome dataset Allen Brain Atlas Adult Mouse Brain Tissue Gene Expression Profiles
Set type: tissue
Association: gene-tissue associations by differential expression of gene across tissues
Measurement: gene expression by in situ hybridization

High expression (805):
ARHGAP32, SYN1, DMTN, SUMO2, MTPN, OPTC, PACSIN1, GNAQ, SERBP1, ANK3, CNPPD1, ABCB6, STK25, EIF2AK2, MERTK, MATR3, FGA, SATB2, ARFGEF3, CD47, ST3GAL5, PPP1R14D, KPNA6, CELA2A, ZC3HAV1,
RANBP9, SPTAN1, ZNF281, R3HDM2, ARNT, SLITRK1, OAF, SACK1F, SLC4A10, RTF1, FBXO41, TGFBR1, TMEM45B, UBE2M, DUSP6, NMD3, BET1L, GLCCI1, SHARPIN, CUX2, MAT2B, ADRB1, EGR2, TOE1, CPEB2,
GGA1, IRS2, ATG4B, LTB, PIM3, CSTF1, WNT10A, COX18, ATG4C, HTATIP2, MAP9, NAXE, MEI4, BCOR, CD7, ZDHHC8, MLIP, CLDN23, H2BC17, TIPARP, MAFF, ICA1, PTGS2, ELOVL2, RP9,
DDRGK1, CDK5, SYT1, NR4A1, SUSD4, LMTK2, RGS4, CAMK2A, TPD52L2, NAIF1, MYRIP, FKBP1A, P3H4, OSBPL10, MRPL55, ABHD14A, NDUFAF3, CLOCK, TRAPPC12, DBN1, TTYH3, CDC27, ZC3H10, ZNF771, PHF1,
YBX3, OLFM1, CA4, GPR18, TES, SP6, TNFRSF13B, WNT9A, UBTD2, TRA2A, NOP2, FIBIN, ARFRP1, IKZF2, FANCB, NHERF4, EGR1, SPPL3, JSRP1, FADD, FYB1, JCAD, PDZRN3, CASP8, ANKRD12,
HTRA2, TBC1D30, PRND, SBNO1, THY1, TAB3, FRMD6, METTL25B, BKGD, PER1, PPAT, ZDHHC16, CA5B, RTL1, SLC39A8, DDX19A, POLI, GLMN, SFXN3, LYSET, SPRED1, RARS2, BIRC7, CACNG3, DUSP14,
SGSM1, SNAP29, ZNF334, HAUS7, CYP46A1, NOC4L, CCNT1, CDK10, TRIM63, RAD51, LGALSL, SGSM2, BAZ1A, FXYD7, EGLN1, LARS1, PRKACB, CDH12, CCK, SF3B2, POU3F2, EPOP, ZBTB45, ABL1, RAB5A,
CLP1, GCK, PKNOX2, RPS6KB2, RNF144A, UQCRQ, RGMB, PCK1, MRAS, SF3B1, RAD23B, MADD, NCKAP1L, HSPA2, XRCC4, POFUT3, DNAJC6, CTDSPL2, SMARCA4, ZBTB16, CLEC4F, EDEM2, ICAM2, PLEKHA4, LARGE1,
C3orf70, FGF9, C17orf75, NMI, MLLT11, ASGR2, RC3H1, LYRM1, TMEM45A, MAPK4, SLC27A5, PAF1, YWHAH, KCNN4, PGBDF, ATXN7L3, LINGO2, CPLX3, DOHH, DACT2, EIF4E, DCTN6, COX20, ARPP21, SMG7,
PLA2G2E, LIPG, EMILIN1, EDN2, GNL3, CD200R1L, DNASE1L1, PLA2G4B, ADPGK, TNRC18, TTC13, SLC2A3, HNRNPD, KIF2C, FAM76A, PHYHIP, CCDC159, BORCS7, PPIA, SERTAD1, LRRC2, PIGC, IFRD1, POLR3G, TET3,
SEMA6B, HOXD12, SPECC1L, APBB3, RNF214, DSN1, SESN2, NUDT5, HCFC2, SCHIP1, RPP25, CNTF, SORT1, HDDC3, TNKS2, LAMC2, HNF1A, PARP2, HDX, MCAT, TNFRSF11A, DCLK1, GPR33, CYP39A1, RNASE1,
ETF1, LTK, PYCR2, IGFBP6, FAM131A, KIF27, H2BC18, CHMP4C, PPP2CA, POLDIP2, TMEM119, KLHL11, ACTR10, CA5A, MTBP, FOS, TTLL1, ACAP1, AGXT, DNAJB5, TPI1, ADGRD1, DHH, OVOS2P, GSK3B,
NEIL3, HPGDS, EXOSC10, KDM7A, DYM, EIF4EBP1, VGLL3, SLC10A3, RPF2, PROCR, WDR62, MAGI2, TFAM, BORCS6, ZNF22, AKIRIN1, XAB2, CALHM6, TIPE1, NET1, TMEM132D, CLEC18B, RAB17, TAF2, TTLL11,
NWD2, KLF15, ZNF175, MIB1, PIK3R1, TTC38, CCDC9, PCMTD2, C2CD4A, ACSM3, MAF1, PCDH9, HAUS2, ING2, CDCA3, TMEM217, PSMC3IP, PTPRN2, RPS2, UBE2T, PAK6, RTBDN, NARS2, NCBP1, L3MBTL4,
ATOH8, C12orf57, TUB, LRP1, SLC16A2, TMEM81, CSTPP1, VGLL4, NME6, CYP4F2, FGD1, HOXC12, DENND5B, GNB1L, INSM2, RGL1, SLC36A2, WDR83, STARD8, FOSB, EGR3, NLRP2, NGRN, PPFIA3, CRY2,
POFUT4, CCN1, MRGPRX3, MBD3, STK40, KIFBP, SIM1, CUEDC1, NIPA2, TRIM54, PRICKLE2, ZNF790, GTF2H4, CAMP, PITX1, LSR, COG3, EDC4, THNSL2, GALNT7, USP19, CCAR2, MAN1A2, CPNE5, GATAD2B,
DUSP18, KIAA0513, COIL, MINPP1, PAPOLG, DEPDC1, ZNF426, SSMEM1, CD3G, NECTIN3, PQBP1, LNPK, VPS13A, PSMG3, C2orf80, MAD2L2, ANKRD42, CAMK2G, RFX2, RPA3, HYKK, ZBED3, DYDC1, CDADC1, SPATA2,
RBKS, TENT4A, PIGH, CDKN1A, UNC13A, OTUB2, SIL1, ARL13B, B9D2, MNT, RHOC, OCSTAMP, ARNT2, APBA3, CRYBB1, EPHA4, CHRM1, FAM78A, SEMA3G, LRRC4C, CNKSR2, POPDC2, CD40, CCDC22, SLC12A5,
EXD2, DVL2, CLBA1, AK1, RNASEH1, ARHGAP17, SMIM24, STEEP1, RAPGEFL1, GIMAP6, DNAJC28, PIGW, TMEM263, PRAG1, UNC13C, PRR3, RTN4, CD34, LMF1, DCTN5, SEPTIN6, RAB6A, CYB5D1, SLC25A45, APBA2,
VCF1, LARP6, RNF169, CBR3, HPCA, GTPBP2, MGAT2, DTWD1, OLFM2, VIP, WDR82, HSF1, ADAP1, GPAM, PIP4K2C, JDP2, LOC102723903, FANCC, NADK, FXYD4, DDX6, PCSK1, ANG, ISM1, AGMAT,
UBA3, NPNT, MAPK10, DCLRE1A, ERF, PRRG3, AMOTL2, PER3, BHLHE40, FAAP24, GDF6, DENND1C, CIC, CCDC12, KCNQ5, FST, HACD2, MCL1, SCMH1, HIPK3, SMPD1, RALY, ZNF282, SH3RF3, MST1R,
SAMD11, NEMP1, TRIB1, OBP2B, STON2, MRPL36, BCLAF1, SLC4A11, PDP1, OR1B1, GDF7, RAD54L2, TG, IL20RA, DCTPP1, PIK3C2G, MRPL51, RANBP3, MEGF8, SLC10A1, NSMCE2, LITAF, ENC1, HSD17B1, MPP2,
MRPS34, HMX2, KCTD16, LAS1L, HEMK1, FAM135A, GDF2, TP53I11, ABHD6, S1PR4, ALAS2, ARL4D, METTL3, LIN7A, KRT79, NR4A3, CD300E, GSC2, DLG4, KALRN, DEF6, CHRM4, PLEKHO2, INTS13, KLHDC9,
MAN1C1, STX1A, PPP3R1, SAFB, SH3BP2, IFT20, ESF1, ATF7IP2, GRIA3, SOX30, ZNF365, FGF6, CHAC2, SH3GL2, CTNND1, GUCY1A1, MRPS18C, CSRNP3, CHP2, TTYH1, CCBE1, CGGBP1, ZKSCAN3, PITX3, KLHDC1,
IL1R2, NUDT17, CEBPE, CACNB3, DUOXA2, DHRS7B, NOB1, ROS1, PPP4R3B, HOXA3, TM9SF1, TIMM17B, FHIP2B, GCA, CTSF, GIPC2, LYRM2, KLHDC3, FHIP1A, RALBP1, MPST, MAGEH1, PRDX4, CAMK2D, PWWP2A,
OSBPL8, BLVRB, UBL7, TMEM82, TESK1, SCAMP4, SHLD1, YKT6, LRRK1, STAP1, TIMM44, TANC2, CHUK, MLPH, STX5, NUDT16L1, EID1, TMEM167B, TMEM86A, ZSCAN5B, NSD3, APBB1, TMEM138, POMGNT1, CALB1,
CFAP119, STARD3, NEU1, CIMIP2B, SART3, TTPAL, SOX18, FBXL14, RSPH14, ST8SIA2, PPM1H, BTBD8, AGAP2, MTERF2, KLHL41, CBLB, HTR3A, FAM228A, ADGRL1, ZC3H18, GSTO2, NUSAP1, DUSP7, CILK1, KCNB1,
PAK5, USP43, TRIM28, DCAF6, FCHO2, MXD1, QRICH1, CAND2, DLG1, HKDC1, CCN3, DCAF12, MET, PAH, UPP1, SLC17A5, POLR3H, TECPR2, REPS2, RAPGEF1, SMPDL3B, DACH2, FBXW7, JAGN1, SEC14L1,
AMPD1, STX3, POP1, SBDS, BLTP3B, PPP1R37, MRPL18, MYNN, TMEM17, SLC23A1, RILPL2, BCL7A, RIPOR1, TAF12, ASF1A, TGM4, SETD2, OPA1, PCDHGC5, FGF5, ARFGAP3, PHF21B, RGL3, ELMOD2, ZYG11A,
MPHOSPH6, NECAP2, HPS6, TRIM23, NR3C1, RTP4, ZBTB24, PCDHB4, IGFN1, SYT16, CDK5R1, ZFP37, SLC66A1, CFLAR, PSD3, GOLGA7B, GADD45G, EYA2, TSLIG2, TAF5L, NOP53, XRCC1, ATP1B1, ARHGAP10, ANXA11,
FBXO27, SNTG1, EID2, DMRT2, AP1S3, RAB11FIP4, ASRGL1, NPTX2, PIK3R6, RBFOX2, HECW2, TIE1, PHLDA2, ZNF558, KIF24, UGT1A6, DIO2, FAM167B, SLC61A1, GATB, KBTBD4, MTMR3, TNNC1, MEOX1, HEATR5A,
GATAD2A, CITED2, OGA, MEF2C, PDXP, NUP58, LAMP5, PSME3IP1, VTI1A, IL13, AIMP1, COQ9, RBFA, MEGF9, GGT7, CTXN1, RPAP3, HNF1B, BRINP1, COPG1, C11orf68, SCN2B, NAF1, WDR37, CHCHD5,
OLFML3, BYSL, RASSF3, EIF1AD, CSGALNACT1

Low expression (771):
JMJD8, FKBP10, CLIC5, KCNJ13, RBM11, P4HA2, CLCA2, MIA2, GLYAT, POLR3E, ANO4, SLC33A1, EXOC6, FAH, GPR82, VCP, GGN, HAUS4, NDUFAF1, TUBB4A, SLC31A1, GLO1, PARD6G, PCMTD1, LSS,
FBXO17, ODAD2, GPRC5A, GJD3, MAD1L1, SGPP1, ITPK1, ATM, ADAMTS5, DISP2, OR4K1, COPB2, NUP133, A1BG, ECSIT, NGDN, MRPS22, NAPEPLD, PNPT1, SLC2A9, SAR1B, COL11A1, CDC25C, LDHD, MED8,
BARD1, RPL18A, UTP6, UFL1, INTS1, DYRK1A, MRPS5, ITGB2, CAPRIN1, MTSS2, NRF1, NTF4, NCAPG2, HDAC3, PNMA3, COMTD1, MMACHC, CRABP1, ATP5PB, FBXL21P, CIAO2A, BLTP2, TMEM248, TAS2R42, STK32A,
CAB39L, TBXAS1, ACHE, TSPAN4, RPS6KA5, ALG2, CCL28, SLC28A3, SLC10A4, SEMA5A, SCAND1, CISD2, BNIPL, BIRC3, TP53INP1, TMPO, IFT52, VCAM1, IDNK, ZNF488, DOK2, SLC5A3, WDSUB1, WTIP, KIF26B,
SARS1, GJC3, KIDINS220, IL13RA2, MVK, SLC10A7, SF3A1, SBSN, SSPOP, EHD4, E4F1, MTX2, TFF3, MIMS1, RNF128, ADRA2B, FIS1, AMPD3, ZAN, GTF2I, EIF3A, SEPTIN4, NTS, GJB1, RFK,
ABCA9, ASPM, PGM1, RTKN, DENND1B, TEX2, CEP15, SLC25A17, UQCRC2, TRADD, ENTPD5, LRP5, FAM234A, ZNF276, PPCDC, S100B, TP53BP2, HTR7, BCKDHB, RUSC1, MDC1, RANBP10, RASGRP3, PEX14, RCC1L,
METAP1D, CABLES2, LYPD3, FAM227B, EFNA4, AQP5, CDX2, AIF1L, SAMD8, MED28, ATRAID, LRMDA, NEU4, KANK4, PUF60, GPR68, VPS50, LRSAM1, GP1BA, ZSCAN26, ALMS1, AGBL3, TFPI2, ANXA9, SLC6A4,
GLS, DLK1, HSPA4L, GMPS, PNPLA2, CRADD, ECH1, INIP, LIG1, PDSS2, TNNI1, KATNA1, CRB1, FBLN7, NICN1, SPG11, DPH7, CCNA2, GPR101, LRCH1, DMBX1, SRGAP2, CLDN14, ANKRD29, NDUFB7,
LCP1, NSUN5, EIF4G2, TCTA, ABCC2, PPP2R5B, VPS13C, KCTD9, AKAP8, ITGAE, SKAP1, AIMP2, GNL3L, TATDN2, PEX6, RIT1, YDJC, CNTN2, MYH4, NAPB, SEPTIN3, AANAT, ARHGEF12, SLC17A8, GBP3,
TPP2, TRPC4AP, CPA6, COL4A2, BRMS1L, TSLP, ESRRG, RPSA, TMEM128, SMS, MBD5, GSN, ABHD3, TRABD, SLC12A1, TSPAN9, ABCB10, CDHR3, HEXB, EMP1, ZBTB20, TANC1, PBX3, TPPP3, ZNF618,
PIP4P1, HIGD1B, CUL4A, MRPL57, TMLHE, FDPS, RNF34, NFASC, MZT2A, CNKSR3, MS4A13, LAMTOR4, POFUT2, SLC25A5, ANAPC2, TMEM63A, RHOBTB3, CLHC1, EIF4G1, CS, PTGR2, GPI, KLHL5, PLAU, PDCL,
DENND5A, ACSL6, KRT14, LGALS8, MYL6B, ARMH4, KARS1, KIF13B, CRAT, ZNF226, BBS10, FGFR4, SEC31B, CDK18, EPS15L1, FAHD1, MEPCE, FHAD1, DNAJC15, C5AR1, CAPZA1, NPR2, CPSF3, SLC1A1, COPS8,
CD99L2, CLDN1, SEMA5B, ESRRB, ST7, RNF223, TSPEAR, SLX4IP, MARCHF7, METTL21A, HINFP, ACADSB, GPX3, SPTLC1, DRAP1, ANKS4B, SNX8, DLL1, FFAR2, GPR137, NDUFS3, ENKD1, THUMPD1, PKD2L2, AVIL,
PNPO, NDUFB10, MEIG1, TOP1MT, ETHE1, IL6, RBM4, SNAPC4, ABCD3, TXNRD3, GTF3C6, SEC24D, LRP2, PLEKHG1, RNF139, ETNK1, NDUFB8, EVI2A, HSDL1, KANK1, CASP6, ANKRD55, ECI2, PDGFRL, SNX20,
ARMC7, USP54, MMGT1, FAAP100, FMO5, UMPS, SLCO3A1, MYLK, GET1, DOCK10, ESPL1, AGPAT2, MTAP, TSPYL4, TOM1L2, SNX22, OR10A2, C14orf93, FASTKD4, BTNL9, UNC93A, LNPEP, TMEM35A, WSCD1, WIF1,
RADIL, APOM, AWAT1, NPC1, TMEM186, ZNF219, BBS7, CHID1, BCCIP, CHD4, ANLN, GPR62, CATSPERB, CLDN2, MTHFR, BEGAIN, ARHGEF16, FRMD4A, CFAP36, ZC2HC1C, WWOX, CHIC2, NMB, CCNH, MPND,
FTCD, CAST, GSTO1, SRSF2, MICU3, CSDE1, ZYX, VAT1, BCL2L12, MARCHF2, ELF4, DAAM1, ARHGEF10, TSPAN7, TMX1, TIMM17A, PIK3R4, TPMT, SLC38A1, MRPS28, WT1, TARS2, ADGRG7, DCTD, MMUT,
PCDH17, PDK4, BOP1, LEFTY2, VKORC1L1, ZDHHC9, GTF2H2, SLC38A9, KIF12, HOXB8, UBE2C, TRIM6, STK17B, DLST, MCTP1, TBX6, ARID1A, ELOF1, APLN, DGKA, CPA3, CMTM5, MYCL, PIK3R3, SLC6A9,
NGFR, AHCY, SH3GL3, RTN1, PLA2G6, TACR2, MAP2K3, CD79B, TGDS, SMAD5, CIMAP1D, TMEM94, TKT, NEK9, SERPINB8, PGLYRP2, ME1, ARRB1, ADCY5, ARL8A, ELF2, PSMD2, IRF1, RPL4, NUDT21,
FBXO44, SMIM14, PNPLA6, DALRD3, ERICH6, GTF3C1, DPP6, AGPS, PSAT1, IRF6, CYP51A1, CNOT6, CCDC6, GPR162, FAIM, B4GALT4, TRIM42, DNAJA4, LIMK2, USP48, LEF1, TBC1D4, C11orf97, POT1, ABRAXAS2,
CDH5, TRMT5, CKAP2, USO1, TP53, FA2H, SHC1, GNPDA2, FOXF1, KCNK7, FOXD3, ZNF518A, RFXANK, ANTKMT, PIK3C2B, CSF1, NBR1, PCOLCE2, RABGAP1L, KIF15, SERPINB1, VAC14, TNK1, PIGB, E2F1,
HGFAC, TAS2R60, RGN, MIS18BP1, APOE, GORASP1, SEMA6D, ADCY10, TACR1, TXNDC9, STOML2, MCOLN3, LIPT1, JUN, SFXN1, PARN, CHST2, STAC2, EIF3D, B4GALT5, ADAMTS12, MOB3B, SFPQ, C20orf96, DNAI7,
CDK1, SCARB2, MPDU1, HDGF, BPIFA1, AGA, ENO4, HOOK3, EFCAB5, ACAA2, PTGER2, TIMP2, GHITM, COX10, BCAR1, GAL, SETD7, UBR4, ATP2A2, ATP10B, EMC9, CLDN7, TMPRSS15, PDE9A, NDUFV2,
RCN2, ANAPC7, HOXA2, PIGV, OS9, AURKAIP1, LANCL3, LSAMP, KLHL24, MRM2, AFG3L2, CERS3, PAX7, RFTN1, SUV39H2, ATOX1, FBXL4, RPS28, HCCS, TRIM59, PSEN1, ECHS1, COL16A1, AKAP7, NBAS,
ATG4A, RNF130, SOX11, SCYL1, ARSI, MARS1, ADISSP, ARPC1B, ANGEL2, CELSR3, DPYSL3, MYOM2, TEFM, MRPS7, GSDME, FABP5, EMP3, PHOX2B, IFT70A, RETREG1, ACTL6B, DBH, ERICH1, RPP21, ISCU,
ABCG2, PRELID3B, SYMPK, MSTO1, ABRACL, OGDH, SLC18A3, RNASE12, COL9A1, ABCD4, PREPL, ASAH2, SDHA, CD302, PRKAG2, SLC25A29, ADCYAP1R1, GARS1, GRIP2, SPN, CTBP1, SNX3, DNASE1, SMPDL3A, ASPA,
ST8SIA1, FAM120B, TMEM205, TMEM163, PRORP, HNRNPC, TMEM255B, DEGS1, RAF1, MBNL2, DNTTIP1, MED29, TMEM147, TMEM184B, PDXK, AP5M1, EIF6, CFAP298, LHFPL3, DACH1, HPDL, EPHB1, ZNF654, SELENOT, PACS2,
MICAL3, NCAM1, ATE1, GPRC5B, TMEM54, CNDP1, MYH7, TGFBR2, RALA, EMG1, STEAP4, ABCA2, TIMM29, KDELR2, NOC3L, CHEK2, FAM90A1, HNMT, SOSTDC1, URGCP, PLEKHH1, NUP153, U2SURP, ERGIC2, SLC38A2,
NANS, GJD2, ELMOD3, BMPR2, RUFY2, TMEM184C, TMEM101, ORMDL1, ADAMTS10, OXCT1, DAAM2, TRMT2A, FNBP4, SHISA6, GCH1, AVPR1A, GRB10, SRBD1, SPAG9, LDLR, ELMO3, ATXN2, PSMB5, NDUFA6, EBNA1BP2,
LYZL1, HAGHL, PRKCSH, OLFML1, AHR, CFAP418, COPS5, RPL23, EEF2, CLCN5, PLPP5, PROM1, GRPEL2, SYT6, ZNF502, ENPP6, POU4F3, PDCD6IP, PPA2, IQSEC3, FAM162A, NAP1L2, SMIM8, NDUFAF7, RPL24,
PAPSS1, MCF2, CLCN6, WNT7B, ARHGAP24, STX2, MAP7D1, KLF11, PAK2, DSTN, NDE1, ELOVL5, PFDN1, JKAMP, PPP2R1A, SMIM20, DCTN2, SLC6A13, RPS6, EXOSC5, PTPN7

Gene set: layer 1 of OCx
